Organism: Homo sapiens
Source: miEAA, miRTarBase mature

microRNAs (8):
hsa-miR-124-3p, hsa-miR-125b-5p, hsa-miR-16-5p, hsa-miR-186-5p, hsa-miR-505-3p, hsa-miR-615-3p, hsa-miR-92a-3p, hsa-miR-93-5p

microRNA set: MYO19
